Organism: Homo sapiens
Source: Harmonizome dataset HPO Gene-Disease Associations
Set type: phenotype
Association: gene-phenotype associations by mapping disease genes to disease phenotypes
Measurement: association by data aggregation

Genes (167):
MCOLN1, RBPJ, MT-CO3, NFIX, GRN, COL4A1, MT-ND6, NEXMIF, PEX19, KCNMA1, GABRD, SH2B1, DPM1, NOTCH3, BCS1L, NDP, DISC2, PEX5, HCFC1, GRIN2B, MED17, ALDH7A1, ASPA, TUBB2A, PIGT,
PEX26, PEX14, SIX3, MT-TF, EOGT, SLC6A19, NECTIN1, MT-ND1, KRAS, SLC2A1, SPTAN1, YWHAE, NTNG1, NSD1, PEX11B, RMRP, SLC12A6, ABCA5, SNRPN, MT-TL1, GMPPB, AASS, MT-TW, GLYCTK, PAFAH1B1,
CACNA1A, FOXG1, DOLK, AARS2, HRAS, KCNJ11, RTTN, ATP10A, MT-CO2, DOCK7, MT-TS1, CHD2, PLCB1, KCNAB2, ASAH1, OCRL, SCN2A, LAMC3, OCA2, GNAO1, PEX2, PEX13, ST3GAL3, SZT2, ROGDI,
KDM6A, NEU1, MT-ND4, AIMP1, ALG3, CNTN2, PIGA, MT-CO1, BRAF, PHF6, SKI, SNIP1, HTT, PEX10, CYP27A1, MAP2K2, RAI1, TSC1, MAP2K1, POMT2, NF1, FLII, IER3IP1, DOCK6, LAMB2,
CREBBP, MT-ND5, NLGN4X, SHH, ATP1A2, ASL, GCK, TSC2, PRICKLE2, KMT2D, ACOX1, SIM1, PRODH, PEX12, GALC, TREM2, NOTCH1, PEX6, FKTN, ADRA2B, PEX1, ANKRD11, SYNGAP1, MT-TH, PRDM16,
B3GALNT2, POMGNT1, UBE3A, ARX, SLC35A2, ARG1, INS, PPT1, ALDH5A1, POMT1, CDKL5, STXBP1, LARGE1, CLN8, PEX3, ARFGEF2, FARS2, ABCC8, PCK1, PRRT2, EMX2, PEX16, UPB1, TYROBP, SLC2A3,
CYFIP1, MPST, PHGDH, MT-TS2, GRIN2A, HIC1, SETBP1, MECP2, ERMARD, ARHGAP31, MFSD8, ASNS, EPG5, ERCC1, FKRP, MT-TQ, SCN1A

Gene list: eeg abnormality
Abnormality observed by electroencephalogram (EEG), which is used to record of the brain's spontaneous electrical activity from multiple electrodes placed on the scalp. (Human Phenotype Ontology, HP_0002353)
Link: http://compbio.charite.de/hpoweb/showterm?id=HP:0002353
